Organism: Homo sapiens
Source: ChEA3 tissue library, other lower GI
Content: genes co-expressed with the factor in samples of this tissue

Co-expressed genes (300):
CXADR, ASAH2B, C5, PANK1, AP5M1, NAPEPLD, PKN2, CROT, TMEM65, COX11, VPS13A, FMO4, STX7, NDFIP2, PLCXD2, B3GNT5, C1GALT1, LCORL, GLCE, ABCD3, GOLGA4, DENND1B, PALS1, CD2AP, NUDT12,
IPMK, CHPT1, PI4K2B, GPHRB, TOM1L1, ACADM, PAXBP1, ME2, ATL2, CA13, SAR1B, ZDHHC21, SDR42E1, SNX4, RAVER2, GCNT4, PPP1CC, RAB3IP, ARHGAP18, VPS35, ARHGEF26, PANK3, LCOR, ARL5A, TBC1D12,
FTOP1, AQP11, RNFT1P2, FAM135A, XKRX, SSX2IP, PON2, NDUFS1, ABCB10, TRAPPC8, IL7, RHOT1, ASAH2, MBNL3, LMBRD2, PPM1A, CPEB3, SACK1B, STARD4, ZNF189, CDS1, SLC30A4, SLC35G1, PLA2G12A, GALC,
BRWD3, NHLRC2, GDA, LY75, ZNF33B, GIPC2, MRO, GMCL1, DENND5B, LNX2, PRKAB2, FDX1, DLG1, FASTKD1, ATG5, SLC25A24, ABHD17B, DOP1A, ZNF91, SPAST, UPRT, PIK3C2G, NRIP1, GCNT1, MIER3,
FAABTP, PDSS1, A1CF, SLC25A13, OXNAD1, OPA1, EMB, SLC35D1, CEP57, CDK8, SLC25A15, SHLD2, TMEM135, SLC44A5, FMO5, XK, MARCHF6, ALS2, DEPDC7, SOX6, CASP3, VPS36, DMXL1, SOS2, PAG1,
STRADB, MTM1, SEPSECS, GDPD1, CCDC68, ATP5F1AP10, CFTR, SDR16C5, MFSD8, SLC2A2, SUCLA2, TRPM7, TDRD7, CHUK, MOB3B, HSD17B11, KCTD3, CCT8P1, GALNTL6, CTPS2, ACKR4, SLC35A3, ZNF33A, ZNF587B, PUS10,
FAM184A, HACD2, PFKFB2, ATE1, PELI2, ARL5B, NT5C3A, DCUN1D1, DENND4C, EQTN, ARHGAP12, LRRC40, SLC9A6, SNX13, IQGAP2, PDCD4, GMFBP1, CYP2C19, RMDN2, NDUFA5, CYP4V2, LDHAL6EP, NIPA1, NCOA4, LGALSL,
SLC25A3P2, FNBP1L, UGT8, UNC5D, HEATR5B, CHN2, DCLRE1A, FOLH1, ABHD18, SGMS1, KLHDC2, RAB30, TRIM36, MPP7, SEC24A, RAG1, HSPA8P3, MACIR, ABCA5, ZNF782, RABGAP1L, ATAD2B, DNA2, KCNK10, HACL1,
ADGRG4, SLC10A5, ARL4A, RP11-407N17.3, GDAP2, MED12L, ZNF180, GALNT3, FOXN2, KDM7A, ABHD13, VPS54, APC, SCP2, SCYL2, NADK2, RP11-616M17.1, TMEM64, USP33, ABHD3, LAMTOR3, RCOR3, ZNF800, SMIM15, INO80D,
KDM4C, MTND4P19, CAPN7, ARMC1, ELOVL7, ELMOD2, ATP2B1, MIA2, ZNF780B, PLCL2, ZNF12, GPAM, MTARC2, GCNT2P1, SLC41A2, GALNT1, NPY6RP, OCLN, PLD1, ZDHHC23, AP1AR, FAR1, SH3BGRL2, HYCC2, TGFA,
IYD, TRMT11, KLHL28, PIP5K1B, REEP3, CYRIB, PEX1, TMEM117, UBTFL9, OR7E117P, GBA3, DSC2, PIK3C2A, KRT222, SPAM1, ACVR1C, PCGF5, PLPP6, RP11-820K3.4, GCC2, ZNF252P, ISOC1, AGFG1, ARHGAP42, RGPD6,
LRIG2, MYO5B, RNF128, SLC25A15P3, FBXO3, FMO6P, MYO6, GABRB2, SERPINI2, EML4, ABCC13, RGPD8, DDHD2, PEX13, TCP10L2, TADA1, CRBN, AADAC, CDC50B, TLCD4, MAGI3, PPP4R3A, SYNJ2BP, PLA2G12B, SLC35F5

Transcription factor: ESRRG (estrogen related receptor gamma)
